cellular aldehyde metabolic process
Homo sapiens, miEAA, miRPathDB GO Biological process mature

microRNAs (2):
hsa-miR-4690-5p hsa-miR-422a
